Organism: Rattus norvegicus
Source: Gene Ontology annotations
Aspect: cellular component
Evidence codes: IDA direct assay

Genes annotated directly (7):
- Cyfip1 (cytoplasmic FMR1 interacting protein 1): located in, IDA PMID:16260607
- Ywhae (tyrosine 3-monooxygenase/tryptophan 5-monooxygenase activation protein, epsilon): located in, IDA PMID:17202468
- Adcy10 (adenylate cyclase 10): located in, IDA PMID:22649251
- Ndel1 (nudE neurodevelopment protein 1-like 1): located in, IDA PMID:17202468
- Disc1 (DISC1 scaffold protein): located in, IDA PMID:17202468
- Pafah1b1 (platelet-activating factor acetylhydrolase 1b, regulatory subunit 1): located in, IDA PMID:17202468
- Kif5a (kinesin family member 5A): located in, IDA PMID:17202468

GO term: central region of growth cone
The center of the migrating motile tip of a growing nerve cell axon or dendrite.
Identifier: GO:0090724
Parent terms: is a cellular anatomical structure; part of growth cone
